# PLEKHG5

Organism: Homo sapiens
Source: miEAA, miRTarBase mature

microRNAs (53):
hsa-miR-125b-5p hsa-miR-455-3p hsa-miR-3612 hsa-miR-3132 hsa-miR-615-3p hsa-miR-125a-5p hsa-miR-6804-5p hsa-miR-2392 hsa-miR-1247-3p hsa-miR-1265 hsa-miR-4251 hsa-miR-3135a hsa-miR-377-5p hsa-miR-5707 hsa-miR-744-5p hsa-miR-4537 hsa-miR-589-5p hsa-miR-128-1-5p hsa-miR-650 hsa-miR-6793-3p hsa-miR-4632-3p hsa-miR-764 hsa-miR-1255b-2-3p hsa-miR-2467-3p hsa-miR-197-5p
hsa-miR-1228-3p hsa-miR-6086 hsa-miR-6732-3p hsa-miR-1827 hsa-miR-7153-5p hsa-miR-4431 hsa-miR-4257 hsa-miR-4443 hsa-miR-708-5p hsa-miR-128-2-5p hsa-miR-146b-5p hsa-miR-6511a-5p hsa-miR-6721-5p hsa-miR-499a-3p hsa-miR-4650-3p hsa-miR-4319 hsa-miR-4324 hsa-miR-28-5p hsa-miR-4313 hsa-miR-6516-5p hsa-miR-146a-5p hsa-miR-1910-3p hsa-miR-6755-5p hsa-miR-6499-3p hsa-miR-3139
hsa-miR-5699-5p hsa-miR-499b-3p hsa-miR-3913-3p
